microRNA set: positive regulation of centrosome duplication (GO:0010825)
Species: Rattus norvegicus
Database: miEAA, GO Annotations indirect mature

microRNAs (1):
- rno-miR-133a-5p
